CUL2
Homo sapiens, miEAA, NPInter mature

microRNAs (59):
- hsa-miR-100-5p
- hsa-miR-103a-2-5p
- hsa-miR-107
- hsa-miR-142-3p
- hsa-miR-144-3p
- hsa-miR-15a-3p
- hsa-miR-15b-3p
- hsa-miR-16-1-3p
- hsa-miR-185-3p
- hsa-miR-188-3p
- hsa-miR-1910-5p
- hsa-miR-195-3p
- hsa-miR-199a-3p
- hsa-miR-199b-3p
- hsa-miR-19b-1-5p
- hsa-miR-214-3p
- hsa-miR-224-3p
- hsa-miR-2278
- hsa-miR-298
- hsa-miR-301a-3p
- hsa-miR-30a-3p
- hsa-miR-30b-3p
- hsa-miR-30c-1-3p
- hsa-miR-30d-3p
- hsa-miR-30e-3p
- hsa-miR-3129-5p
- hsa-miR-329-3p
- hsa-miR-33a-3p
- hsa-miR-340-5p
- hsa-miR-342-3p
- hsa-miR-362-3p
- hsa-miR-3666
- hsa-miR-377-3p
- hsa-miR-424-3p
- hsa-miR-4274
- hsa-miR-4291
- hsa-miR-4307
- hsa-miR-4310
- hsa-miR-4458
- hsa-miR-4500
- hsa-miR-497-3p
- hsa-miR-503-5p
- hsa-miR-514a-3p
- hsa-miR-514b-3p
- hsa-miR-522-3p
- hsa-miR-542-3p
- hsa-miR-548p
- hsa-miR-5590-3p
- hsa-miR-562
- hsa-miR-570-3p
- hsa-miR-646
- hsa-miR-650
- hsa-miR-6838-5p
- hsa-miR-761
- hsa-miR-873-5p
- hsa-miR-922
- hsa-miR-93-3p
- hsa-miR-942-5p
- hsa-miR-96-3p
